Organism: Mus musculus
Source: Enrichr library MGI Mammalian Phenotype 2017
Set type: genes associated with a phenotype

Genes (29):
- Tnfrsf13b (tumor necrosis factor receptor superfamily, member 13b)
- Cd72 (CD72 antigen)
- Ccr7 (C-C motif chemokine receptor 7)
- Ighm (immunoglobulin heavy constant mu)
- Ticam1 (TIR domain containing adaptor molecule 1)
- Fas (Fas cell surface death receptor)
- Map3k14 (mitogen-activated protein kinase kinase kinase 14)
- Cr2 (complement receptor 2)
- Btk (Bruton agammaglobulinemia tyrosine kinase)
- Bcl2 (B cell leukemia/lymphoma 2)
- Apoe (apolipoprotein E)
- CMAHP
- Lyn (Lyn proto-oncogene, Src family tyrosine kinase)
- Rras2 (RAS oncogene related 2)
- Pfdn1 (prefoldin 1)
- Dapp1 (dual adaptor for phosphotyrosine and 3-phosphoinositides 1)
- Lig4 (ligase IV, DNA, ATP-dependent)
- Ptprc (protein tyrosine phosphatase receptor type C)
- Ikzf1 (IKAROS family zinc finger 1)
- Ptpn22 (protein tyrosine phosphatase, non-receptor type 22 (lymphoid))
- Siae (sialic acid acetylesterase)
- Blnk (B cell linker)
- Irf4 (interferon regulatory factor 4)
- Cd79b (CD79B antigen)
- Lat (linker for activation of T cells)
- Orai1 (ORAI calcium release-activated calcium modulator 1)
- Cd22 (CD22 antigen)
- Il12rb2 (interleukin 12 receptor, beta 2)
- Cd79a (CD79A antigen (immunoglobulin-associated alpha))

Gene list: MP:0008217 abnormal B cell activation
